# lung large cell carcinoma

Organism: Homo sapiens
Source: Rat Genome Database disease ontology annotations
Evidence codes: HEP high-throughput expression pattern; IEP expression pattern

Genes annotated directly (5):
- ARHGAP44 (Rho GTPase activating protein 44): HEP PMID:28527113
- CHRNA5 (cholinergic receptor nicotinic alpha 5 subunit): IEP PMID:20124469
- MICA (MHC class I polypeptide-related sequence A): severity, IEP PMID:35780757
- PTPN13 (protein tyrosine phosphatase non-receptor type 13): IEP PMID:22245727
- TTR (transthyretin): HEP PMID:26943652

Further genes annotated to more specific terms (1):
SLC7A5

Identifier: DOID:4556
Synonyms: large cell carcinoma of lung
Parent terms: is a lung non-small cell carcinoma; is a large cell carcinoma
Child terms with annotated genes: large cell neuroendocrine carcinoma (1)
